GO term: spliceosomal complex
Species: Homo sapiens
Database: Gene Ontology annotations
Description: Any of a series of ribonucleoprotein complexes that contain snRNA(s) and small nuclear ribonucleoproteins (snRNPs), and are formed sequentially during the spliceosomal splicing of one or more substrate RNAs, and which also contain the RNA substrate(s) from the initial target RNAs of splicing, the splicing intermediate RNA(s), to the final RNA products. During cis-splicing, the initial target RNA is a single, contiguous RNA transcript, whether mRNA, snoRNA, etc., and the released products are a spliced RNA and an excised intron, generally as a lariat structure. During trans-splicing, there are two initial substrate RNAs, the spliced leader RNA and a pre-mRNA.
Identifier: GO:0005681
Synonyms: spliceosome complex
Parent terms: is a nuclear protein-containing complex; is a ribonucleoprotein complex
Child terms with annotated genes: U2-type spliceosomal complex (111); U12-type spliceosomal complex (62); supraspliceosomal complex (3); prespliceosome (18); precatalytic spliceosome (73); catalytic step 1 spliceosome (68); catalytic step 2 spliceosome (107); post-mRNA release spliceosomal complex (36); post-spliceosomal complex (39)
Aspect: cellular component
Evidence codes: IBA biological aspect of ancestor; IC inferred by curator; IDA direct assay; IEA electronic annotation; IMP mutant phenotype; IPI physical interaction; ISS sequence or structural similarity; NAS non-traceable author statement; TAS traceable author statement

Genes annotated directly (127):
- SF3B6 (splicing factor 3b subunit 6): part of, NAS PMID:30975767; NAS PMID:31744343; NAS PMID:38383864; IPI PMID:39068178; 1 more
- SNRPD2 (small nuclear ribonucleoprotein D2 polypeptide): part of, NAS PMID:10545122; NAS PMID:11971955; TAS PMID:1701240; IPI PMID:30728453; 9 more
- LSM4 (LSM4 homolog, U6 small nuclear RNA and mRNA degradation associated): part of, NAS PMID:10545122; NAS PMID:11971955; IPI PMID:30975767; NAS PMID:30975767; 1 more
- PRPF19 (pre-mRNA processing factor 19): part of, IPI PMID:30728453; IPI PMID:35705093; IPI PMID:39068178
- HNRNPA2B1 (heterogeneous nuclear ribonucleoprotein A2/B1): part of, IDA PMID:9731529
- SNRNP35 (small nuclear ribonucleoprotein U11/U12 subunit 35): part of, IPI PMID:39809272
- LSM2 (LSM2 homolog, U6 small nuclear RNA and mRNA degradation associated): part of, NAS PMID:10545122; NAS PMID:11971955; IPI PMID:30975767; NAS PMID:30975767; 1 more
- CD2BP2 (CD2 cytoplasmic tail binding protein 2): part of, IPI PMID:38467877
- HNRNPDL (heterogeneous nuclear ribonucleoprotein D like): part of, NAS PMID:9538234
- SNRPC (small nuclear ribonucleoprotein polypeptide C): part of, NAS PMID:30975767; IPI PMID:33677607
- SNRPA (small nuclear ribonucleoprotein polypeptide A): part of, NAS PMID:30975767; IPI PMID:33677607; IDA PMID:9731529
- PPIL2 (peptidylprolyl isomerase like 2): part of, IPI PMID:39068178
- PPIH (peptidylprolyl isomerase H): part of, IC PMID:9570313
- AQR (aquarius intron-binding spliceosomal factor): part of, IPI PMID:25599396; IPI PMID:30728453; IPI PMID:35705093; IPI PMID:39068178; 1 more
- SF3B5 (splicing factor 3b subunit 5): part of, NAS PMID:30975767; NAS PMID:31744343; NAS PMID:38383864; IPI PMID:39068178; 1 more
- NKAP (NFKB activating protein): part of, IPI PMID:35705093
- DHX16 (DEAH-box helicase 16): part of, IDA PMID:25296192; IPI PMID:39068178
- PHF5A (PHD finger protein 5A): part of, NAS PMID:30975767; NAS PMID:31744343; IPI PMID:39068178; IPI PMID:39809272
- LSM5 (LSM5 homolog, U6 small nuclear RNA and mRNA degradation associated): part of, NAS PMID:10545122; NAS PMID:11971955; IPI PMID:30975767; NAS PMID:30975767; 1 more
- SNRPG (small nuclear ribonucleoprotein polypeptide G): part of, NAS PMID:10545122; NAS PMID:11971955; IPI PMID:30728453; IPI PMID:30975767; 10 more
- U2AF2 (U2 small nuclear RNA auxiliary factor 2): part of, IPI PMID:11551507; IPI PMID:23273425; IDA PMID:9731529
- PRPF6 (pre-mRNA processing factor 6): part of, NAS PMID:10788320; IPI PMID:30975767; NAS PMID:30975767; NAS PMID:38383864; 1 more
- SNRNP70 (small nuclear ribonucleoprotein U1 subunit 70): part of, NAS PMID:30975767; IPI PMID:33677607; IDA PMID:9531537; IDA PMID:9731529
- SNRPA1 (small nuclear ribonucleoprotein polypeptide A'): part of, IPI PMID:30728453; NAS PMID:30975767; NAS PMID:31744343; IPI PMID:35705093; 4 more
- SNRNP27 (small nuclear ribonucleoprotein U4/U6.U5 subunit 27): part of, IPI PMID:30975767; NAS PMID:30975767; NAS PMID:38383864
- PRPF3 (pre-mRNA processing factor 3): part of, NAS PMID:10545122; NAS PMID:11971955; IPI PMID:30975767; NAS PMID:30975767; 2 more
- DDX39B (DExD-box helicase 39B): part of, IDA PMID:18593880
- PRKRIP1 (PRKR interacting protein 1): part of, IPI PMID:30728453; IPI PMID:35705093
- LSM3 (LSM3 homolog, U6 small nuclear RNA and mRNA degradation associated): part of, NAS PMID:10545122; NAS PMID:11971955; IPI PMID:30975767; NAS PMID:30975767; 1 more
- PLRG1 (pleiotropic regulator 1): part of, IPI PMID:30728453; IPI PMID:35705093; IPI PMID:39068178
- RBM42 (RNA binding motif protein 42): part of, IPI PMID:30975767; NAS PMID:30975767; NAS PMID:38383864
- SNRPE (small nuclear ribonucleoprotein polypeptide E): part of, NAS PMID:10545122; NAS PMID:11971955; NAS PMID:2974536; IPI PMID:30728453; 10 more
- CRNKL1 (crooked neck pre-mRNA splicing factor 1): part of, IDA PMID:11991638; IPI PMID:30728453; IPI PMID:35705093; IPI PMID:39068178
- SLU7 (spliceosome associated SLU7): part of, IDA PMID:10197984; IPI PMID:30728453; IPI PMID:35705093; IBA
- BCAS2 (BCAS2 pre-mRNA processing factor): part of, IDA PMID:12169396; IPI PMID:30728453; IPI PMID:35705093; IPI PMID:39068178
- PSME3IP1 (proteasome activator subunit 3 interacting protein 1): part of, IPI PMID:35705093
- DDX23 (DEAD-box helicase 23): part of, IPI PMID:30975767; NAS PMID:30975767; NAS PMID:38383864; IPI PMID:38467877
- SF3B2 (splicing factor 3b subunit 2): part of, NAS PMID:30975767; NAS PMID:31744343; NAS PMID:38383864; IPI PMID:39068178; 3 more
- EIF4A3 (eukaryotic translation initiation factor 4A3): part of, IPI PMID:30728453; IPI PMID:35705093; IPI PMID:39068178
- SNRNP25 (small nuclear ribonucleoprotein U11/U12 subunit 25): part of, IPI PMID:39809272
- ZMAT5 (zinc finger matrin-type 5): part of, IPI PMID:39809272
- SF3A3 (splicing factor 3a subunit 3): part of, NAS PMID:30975767; NAS PMID:31744343; NAS PMID:38383864; IPI PMID:39068178; 3 more
- SNRPB2 (small nuclear ribonucleoprotein polypeptide B2): part of, IPI PMID:30728453; NAS PMID:30975767; NAS PMID:31744343; IPI PMID:35705093; 3 more
- RBM8A (RNA binding motif protein 8A): part of, IPI PMID:30728453; IPI PMID:35705093; IPI PMID:39068178
- GPKOW (G-patch domain and KOW motifs): part of, IDA PMID:25296192; IBA
- XAB2 (XPA binding protein 2): part of, IPI PMID:25599396; IPI PMID:30728453; IPI PMID:35705093; IPI PMID:39068178
- SRRM2 (serine/arginine repetitive matrix 2): part of, IPI PMID:30728453; IPI PMID:35705093; IPI PMID:39068178
- SF3B1 (splicing factor 3b subunit 1): part of, NAS PMID:30975767; NAS PMID:31744343; NAS PMID:38383864; IPI PMID:39068178; 2 more
- CASC3 (CASC3 exon junction complex subunit): part of, IPI PMID:30728453; IPI PMID:35705093; IPI PMID:39068178
- PDCD7 (programmed cell death 7): part of, IPI PMID:39809272
- PPIE (peptidylprolyl isomerase E): part of, IPI PMID:25599396; IPI PMID:30728453; IPI PMID:35705093; IPI PMID:39068178
- SCNM1 (sodium channel modifier 1): part of, IPI PMID:39809272
- SNW1 (SNW domain containing 1): part of, IDA PMID:15194481; IPI PMID:30728453; IPI PMID:35705093; IPI PMID:39068178; 1 more
- DDX41 (DEAD-box helicase 41): colocalizes with, IDA PMID:25920683
- TXNL4A (thioredoxin like 4A): part of, TAS PMID:10610776; IPI PMID:30975767; NAS PMID:30975767; NAS PMID:38383864; 1 more
- PPWD1 (peptidylprolyl isomerase domain and WD repeat containing 1): part of, IPI PMID:39068178
- KIN (Kin17 DNA and RNA binding protein): part of, IPI PMID:39068178
- SF3A1 (splicing factor 3a subunit 1): part of, NAS PMID:30975767; NAS PMID:31744343; NAS PMID:38383864; IPI PMID:39068178; 1 more
- SNRPB (small nuclear ribonucleoprotein polypeptides B and B1): part of, NAS PMID:10545122; NAS PMID:11971955; TAS PMID:2531083; IPI PMID:30728453; 10 more
- RBM5 (RNA binding motif protein 5): part of, TAS PMID:18951082
- IVNS1ABP (influenza virus NS1A binding protein): part of, TAS PMID:9696811
- PRPF31 (pre-mRNA processing factor 31): part of, NAS PMID:11971955; IPI PMID:30975767; NAS PMID:30975767; NAS PMID:38383864
- HNRNPH3 (heterogeneous nuclear ribonucleoprotein H3): part of, NAS PMID:10858537; TAS PMID:8999868
- USP39 (ubiquitin specific peptidase 39): part of, IPI PMID:30975767; NAS PMID:30975767; NAS PMID:38383864
- CWC22 (CWC22 spliceosome associated protein): part of, IDA PMID:11991638; IPI PMID:30728453; IPI PMID:35705093; IPI PMID:39068178
- SF1 (splicing factor 1): part of, IPI PMID:23273425; IDA PMID:9731529
- SNRNP40 (small nuclear ribonucleoprotein U5 subunit 40): part of, IPI PMID:30728453; IPI PMID:30975767; NAS PMID:30975767; IPI PMID:35705093; 3 more
- PPIL4 (peptidylprolyl isomerase like 4): part of, IPI PMID:39068178
- HTATSF1 (HIV-1 Tat specific factor 1): part of, NAS PMID:31744343
- FRG1 (FSHD region gene 1): part of, IPI PMID:39068178
- HNRNPC (heterogeneous nuclear ribonucleoprotein C): part of, IDA PMID:9731529
- RNF113A (ring finger protein 113A): part of, IPI PMID:39068178
- LSM6 (LSM6 homolog, U6 small nuclear RNA and mRNA degradation associated): part of, NAS PMID:10545122; NAS PMID:11971955; IPI PMID:30975767; NAS PMID:30975767; 1 more
- PRPF18 (pre-mRNA processing factor 18): part of, TAS PMID:9000057; IEA
- SNU13 (small nuclear ribonucleoprotein 13): part of, NAS PMID:10545122; NAS PMID:11971955; IPI PMID:30975767; NAS PMID:30975767; 1 more
- SRRM1 (serine and arginine repetitive matrix 1): part of, IPI PMID:39068178; IBA; IEA
- WDR83 (WD repeat domain 83): part of, IDA PMID:11991638
- SNRNP48 (small nuclear ribonucleoprotein U11/U12 subunit 48): part of, IPI PMID:39809272
- DHX38 (DEAH-box helicase 38): part of, IPI PMID:39068178; IBA
- DDX46 (DEAD-box helicase 46): part of, NAS PMID:31744343
- RBMX2 (RNA binding motif protein X-linked 2): part of, NAS PMID:31744343; IPI PMID:39068178; NAS PMID:39068178
- API5 (apoptosis inhibitor 5): part of, IEA; ISS PMID:11555636
- CIRSR (corepressor of RBPJ and splicing regulator): part of, IPI PMID:39068178
- SF3B4 (splicing factor 3b subunit 4): part of, NAS PMID:30975767; NAS PMID:31744343; NAS PMID:38383864; IPI PMID:39068178; 3 more
- CDC5L (cell division cycle 5 like): part of, IPI PMID:30728453; IPI PMID:35705093; IPI PMID:39068178; IBA
- CWF19L2 (CWF19 like cell cycle control factor 2): part of, IPI PMID:30728453; IEA
- SNRNP200 (small nuclear ribonucleoprotein U5 subunit 200): part of, IPI PMID:30728453; IPI PMID:30975767; NAS PMID:30975767; IPI PMID:35705093; 5 more
- SART1 (spliceosome associated factor 1, recruiter of U4/U6.U5 tri-snRNP): part of, IPI PMID:30975767; NAS PMID:30975767; NAS PMID:38383864
- CWC15 (CWC15 spliceosome associated protein): part of, IDA PMID:20176811; IPI PMID:30728453; IPI PMID:35705093; IPI PMID:39068178; 1 more
- HNRNPA1 (heterogeneous nuclear ribonucleoprotein A1): part of, IDA PMID:25689357; IDA PMID:9731529
- CACTIN (cactin, spliceosome C complex subunit): part of, IPI PMID:35705093; IBA
- SNRPF (small nuclear ribonucleoprotein polypeptide F): part of, NAS PMID:10545122; NAS PMID:11971955; IPI PMID:30728453; IPI PMID:30975767; 10 more
- PPIL1 (peptidylprolyl isomerase like 1): part of, IPI PMID:30728453; IPI PMID:35705093; IPI PMID:39068178
- KHDC4 (KH domain containing 4, pre-mRNA splicing factor): colocalizes with, IDA PMID:19641227; IDA PMID:23144703; IBA
- CTNNBL1 (catenin beta like 1): part of, IDA PMID:20176811; IBA
- SNRPN (small nuclear ribonucleoprotein polypeptide N): part of, TAS PMID:1533223; IEA
- SNRPD1 (small nuclear ribonucleoprotein D1 polypeptide): part of, NAS PMID:10545122; NAS PMID:11971955; IPI PMID:30728453; IPI PMID:30975767; 8 more
- CDC40 (cell division cycle 40): part of, IPI PMID:30728453; IPI PMID:35705093; IPI PMID:39068178; IEA
- PRPF8 (pre-mRNA processing factor 8): part of, IPI PMID:30728453; IPI PMID:30975767; NAS PMID:30975767; IPI PMID:35705093; 4 more
- WDR70 (WD repeat domain 70): part of, IPI PMID:39068178
- SART3 (spliceosome associated factor 3, U4/U6 recycling protein): part of, NAS PMID:10545122; NAS PMID:11971955; NAS PMID:30975767
- LSM8 (LSM8 homolog, U6 small nuclear RNA associated): part of, NAS PMID:10545122; NAS PMID:11971955; IPI PMID:30975767; NAS PMID:30975767; 1 more
- TRA2B (transformer 2 beta homolog): part of, IMP PMID:25689357; IBA
- DHX8 (DEAH-box helicase 8): part of, IPI PMID:30728453; IPI PMID:35705093; TAS PMID:7935475
- RBM22 (RNA binding motif protein 22): part of, IPI PMID:30728453; IPI PMID:35705093; IPI PMID:39068178
- MAGOH (mago homolog, exon junction complex subunit): part of, IPI PMID:30728453; IPI PMID:35705093; IPI PMID:39068178; IBA
- CWC27 (CWC27 spliceosome associated cyclophilin): part of, IPI PMID:39068178
- YJU2 (YJU2 splicing factor homolog): part of, IPI PMID:39068178
- SNIP1 (Smad nuclear interacting protein 1): part of, NAS PMID:31744343; IPI PMID:39068178; NAS PMID:39068178; IBA
- ISY1 (ISY1 spliceosome associated protein): part of, IPI PMID:25599396; IPI PMID:39068178
- CWC25 (CWC25 spliceosome associated protein): part of, IPI PMID:39068178
- EFTUD2 (elongation factor Tu GTP binding domain containing 2): part of, IPI PMID:30728453; IPI PMID:30975767; NAS PMID:30975767; IPI PMID:35705093; 3 more
- DHX15 (DEAH-box helicase 15): part of, IPI PMID:30728453; IBA
- SYF2 (SYF2 pre-mRNA splicing factor): part of, IPI PMID:30728453; IPI PMID:35705093; IPI PMID:39068178
- BUD13 (BUD13 spliceosome associated protein): part of, NAS PMID:31744343; IPI PMID:39068178; NAS PMID:39068178
- LSM7 (LSM7 homolog, U6 small nuclear RNA and mRNA degradation associated): part of, NAS PMID:10545122; NAS PMID:11971955; IPI PMID:30975767; NAS PMID:30975767; 2 more
- PRPF4 (pre-mRNA splicing tri-snRNP complex factor PRPF4): part of, NAS PMID:10545122; NAS PMID:11971955; IPI PMID:30975767; NAS PMID:30975767; 3 more
- FAM32A (family with sequence similarity 32 member A): part of, IPI PMID:35705093; IBA
- HNRNPR (heterogeneous nuclear ribonucleoprotein R): part of, NAS PMID:9421497
- U2AF1 (U2 small nuclear RNA auxiliary factor 1): part of, IPI PMID:11551507; IDA PMID:9731529; IBA
- SNRPD3 (small nuclear ribonucleoprotein D3 polypeptide): part of, NAS PMID:10545122; NAS PMID:11971955; IPI PMID:30728453; IPI PMID:30975767; 10 more
- SF3A2 (splicing factor 3a subunit 2): part of, NAS PMID:30975767; NAS PMID:31744343; NAS PMID:38383864; IPI PMID:39068178; 1 more
- TFIP11 (tuftelin interacting protein 11): part of, IDA PMID:11991638
- BUD31 (BUD31 spliceosome associated protein): part of, IPI PMID:30728453; IPI PMID:35705093; IPI PMID:39068178; IBA
- ZNF830 (zinc finger protein 830): part of, IPI PMID:25599396; IEA
- HNRNPM (heterogeneous nuclear ribonucleoprotein M): part of, IDA PMID:9731529
- SF3B3 (splicing factor 3b subunit 3): part of, NAS PMID:30975767; NAS PMID:31744343; NAS PMID:38383864; IPI PMID:39068178; 1 more

Genes annotated directly: part of, IEA (9):
- BCLAF3 (BCLAF1 and THRAP3 family member 3)
- GEMIN2 (gem nuclear organelle associated protein 2)
- PTBP2 (polypyrimidine tract binding protein 2)
- RHEB (Ras homolog, mTORC1 binding)
- SNRPGP15 (small nuclear ribonucleoprotein polypeptide G pseudogene 15)
- SRSF2 (serine and arginine rich splicing factor 2)
- WAC (WW domain containing adaptor with coiled-coil)
- WBP4 (WW domain binding protein 4)
- ZMAT2 (zinc finger matrin-type 2)

Genes annotated directly: part of, IBA (23):
- RBMY1A1 (RNA binding motif protein Y-linked family 1 member A1)
- RBMY1C (RNA binding motif protein Y-linked family 1 member C)
- RBMY1E (RNA binding motif protein Y-linked family 1 member E)
- TRA2A (transformer 2 alpha homolog)
- NUCLEOLIN (nucleolin multifunctional protein)
- RBMXL1 (RBMX like 1)
- ZRSR2 (zinc finger CCCH-type, RNA binding motif and serine/arginine rich 2)
- ZRSR2P1 (ZRSR2 pseudogene 1)
- C9orf78 (chromosome 9 open reading frame 78)
- DQX1 (DEAQ-box RNA dependent ATPase 1)
- DHX40 (DEAH-box helicase 40)
- MAGOHB (mago homolog B, exon junction complex subunit)
- RBMY1D (RNA binding motif protein Y-linked family 1 member D)
- RBM3 (RNA binding motif protein 3)
- CLNS1A (chloride nucleotide-sensitive channel 1A)
- CIRBP (cold inducible RNA binding protein)
- DHX32 (DEAH-box helicase 32 (putative))
- U2AF1L4 (U2 small nuclear RNA auxiliary factor 1 like 4)
- RBMY1F (RNA binding motif protein Y-linked family 1 member F)
- RBMY1B (RNA binding motif protein Y-linked family 1 member B)
- RBMX (RNA binding motif protein X-linked)
- TXNL4B (thioredoxin like 4B)
- DNAJC17 (DnaJ heat shock protein family (Hsp40) member C17)

Further genes annotated to more specific terms (52):
- CCDC12 (coiled-coil domain containing 12)
- ADAR (adenosine deaminase RNA specific)
- RBMXL3 (RBMX like 3)
- HNRNPK (heterogeneous nuclear ribonucleoprotein K)
- GPATCH1 (G-patch domain containing 1)
- CWF19L1 (CWF19 like cell cycle control factor 1)
- RBM41 (RNA binding motif protein 41)
- SRSF1 (serine and arginine rich splicing factor 1)
- LUC7L3 (LUC7 like 3 pre-mRNA splicing factor)
- DHX35 (DEAH-box helicase 35)
- PRPF39 (pre-mRNA processing factor 39)
- YJU2B (YJU2 splicing factor homolog B)
- HNRNPF (heterogeneous nuclear ribonucleoprotein F)
- LUC7L (LUC7 like)
- CENATAC (centrosomal AT-AC splicing factor)
- HNRNPU (heterogeneous nuclear ribonucleoprotein U)
- ESS2 (ess-2 spliceosome associated protein)
- RBM48 (RNA binding motif protein 48)
- UPF1 (UPF1 RNA helicase and ATPase)
- YBX1 (Y-box binding protein 1)
- PRP4K (pre-mRNA processing factor kinase PRP4K)
- ZCCHC8 (zinc finger CCHC-type containing 8)
- HNRNPH1 (heterogeneous nuclear ribonucleoprotein H1)
- RNPC3 (RNA binding region (RNP1, RRM) containing 3)
- RBMXL2 (RBMX like 2)
- SDE2 (spliceosome associated SDE2)
- DDX42 (DEAD-box helicase 42)
- CRIPT (CXXC repeat containing interactor of PDZ3 domain)
- DDX5 (DEAD-box helicase 5)
- PRPF38A (pre-mRNA processing factor 38A)
- SYNCRIP (synaptotagmin binding cytoplasmic RNA interacting protein)
- PPIL3 (peptidylprolyl isomerase like 3)
- HNRNPA1L2 (heterogeneous nuclear ribonucleoprotein A1 like 2)
- MTREX (Mtr4 exosome RNA helicase)
- PNN (pinin, desmosome associated protein)
- LUC7L2 (LUC7 like 2, pre-mRNA splicing factor)
- SMU1 (SMU1 DNA replication regulator and spliceosomal factor)
- ZCRB1 (zinc finger CCHC-type and RNA binding motif containing 1)
- ARMC7 (armadillo repeat containing 7)
- RALY (RALY heterogeneous nuclear ribonucleoprotein)
- RNF113B (ring finger protein 113B)
- HNRNPA1L3 (heterogeneous nuclear ribonucleoprotein A1 like 3)
- MFAP1 (microfibril associated protein 1)
- PRPF38B (pre-mRNA processing factor 38B)
- PABPC1 (poly(A) binding protein cytoplasmic 1)
- PRPF40A (pre-mRNA processing factor 40A)
- PRPF40B (pre-mRNA processing factor 40B)
- IK (IK cytokine)
- HNRNPA3 (heterogeneous nuclear ribonucleoprotein A3)
- GCFC2 (GC-rich sequence DNA-binding factor 2)
- RBM44 (RNA binding motif protein 44)
- ALYREF (Aly/REF export factor)
